# cardiac muscle cell myoblast differentiation

Organism: Homo sapiens
Source: Harmonizome dataset GO Biological Process Annotations 2025
Set type: biological process
Association: gene-biological process associations from curated gene annotations
Measurement: association by literature curation

The process in which a relatively unspecialized cell acquires specialized features of a cardiac myoblast. A cardiac myoblast is a precursor cell that has been committed to a cardiac muscle cell fate but retains the ability to divide and proliferate throughout life. (Gene Ontology, GO_0060379)

Genes (7):
- MYOCD (myocardin)
- NOTCH1 (notch receptor 1)
- NRG1 (neuregulin 1)
- RBPJ (recombination signal binding protein for immunoglobulin kappa J region)
- REST (RE1 silencing transcription factor)
- SRF (serum response factor)
- TBXT (T-box transcription factor T)

Link: http://amigo.geneontology.org/amigo/term/GO:0060379
